GTPase activator complex
Homo sapiens, Enrichr library Jensen COMPARTMENTS

Set type: proteins located in a subcellular compartment
Resource: http://compartments.jensenlab.org/

Genes (59):
- ATR (ATR checkpoint kinase)
- CD248 (CD248 molecule)
- CDC14A (cell division cycle 14A)
- CDC20 (cell division cycle 20)
- CDC42 (cell division cycle 42)
- CDK1 (cyclin dependent kinase 1)
- CHEK2 (checkpoint kinase 2)
- CMKLR2 (chemerin chemokine-like receptor 2)
- CRYZL1 (crystallin zeta like 1)
- CSH1 (chorionic somatomammotropin hormone 1)
- CSH2 (chorionic somatomammotropin hormone 2)
- EIF1 (eukaryotic translation initiation factor 1)
- EIF5 (eukaryotic translation initiation factor 5)
- ESRRB (estrogen related receptor beta)
- EVC (EvC ciliary complex subunit 1)
- FKBP8 (FKBP prolyl isomerase 8)
- FLCN (folliculin)
- FNIP1 (folliculin interacting protein 1)
- FNIP2 (folliculin interacting protein 2)
- GNAO1 (G protein subunit alpha o1)
- GRAMD4 (GRAM domain containing 4)
- KLHDC2 (kelch domain containing 2)
- LARS1 (leucyl-tRNA synthetase 1)
- LARS2 (leucyl-tRNA synthetase 2, mitochondrial)
- LPP (LIM domain containing preferred translocation partner in lipoma)
- MCF2 (MCF.2 cell line derived transforming sequence)
- MLST8 (MTOR associated protein MLST8)
- MSMB (microseminoprotein beta)
- MTM1 (myotubularin 1)
- MTOR (mechanistic target of rapamycin kinase)
- PCSK7 (proprotein convertase subtilisin/kexin type 7)
- PLCG1 (phospholipase C gamma 1)
- PLK1 (polo like kinase 1)
- PTTG1 (PTTG1 regulator of sister chromatid separation, securin)
- RAB18 (RAB18, member RAS oncogene family)
- RAB3GAP1 (RAB3 GTPase activating protein catalytic subunit 1)
- RGS4 (regulator of G protein signaling 4)
- RGS5 (regulator of G protein signaling 5)
- RGS7 (regulator of G protein signaling 7)
- RHEB (Ras homolog, mTORC1 binding)
- RIC8A (RIC8 guanine nucleotide exchange factor A)
- RIC8B (RIC8 guanine nucleotide exchange factor B)
- RPS6KB1 (ribosomal protein S6 kinase B1)
- RPTOR (regulatory associated protein of MTOR complex 1)
- RRAGA (Ras related GTP binding A)
- RRAGB (Ras related GTP binding B)
- RRAGC (Ras related GTP binding C)
- RRAGD (Ras related GTP binding D)
- RTN4 (reticulon 4)
- SEC13 (SEC13 homolog, nuclear pore and COPII component)
- SEH1L (SEH1 like nucleoporin)
- SERPINA4 (serpin family A member 4)
- STK11 (serine/threonine kinase 11)
- TBC1D1 (TBC1 domain family member 1)
- TET1 (tet methylcytosine dioxygenase 1)
- TFE3 (transcription factor binding to IGHM enhancer 3)
- TPK1 (thiamin pyrophosphokinase 1)
- TPT1 (tumor protein, translationally-controlled 1)
- TSC2 (TSC complex subunit 2)
